# Mesangial Proliferative Glomerulonephritis

Organism: Homo sapiens
Source: Harmonizome dataset DisGeNET Gene-Disease Associations
Set type: disease
Association: gene-disease associations curated from genetic association studies
Measurement: genetic association by data aggregation from genome-wide association and other genetic association studies

Genes (36):
- FGFR1 (fibroblast growth factor receptor 1)
- PIK3CG (phosphatidylinositol-4,5-bisphosphate 3-kinase catalytic subunit gamma)
- PIK3CB (phosphatidylinositol-4,5-bisphosphate 3-kinase catalytic subunit beta)
- GADD45G (growth arrest and DNA damage inducible gamma)
- PKD1 (polycystin 1, transient receptor potential channel interacting)
- SOCS1 (suppressor of cytokine signaling 1)
- ALOX5 (arachidonate 5-lipoxygenase)
- NR4A1 (nuclear receptor subfamily 4 group A member 1)
- SLC22A8 (solute carrier family 22 member 8)
- THY1 (Thy-1 cell surface antigen)
- NOS2 (nitric oxide synthase 2)
- VWF (von Willebrand factor)
- PTPRT (protein tyrosine phosphatase receptor type T)
- C3 (complement C3)
- SPG7 (SPG7 matrix AAA peptidase subunit, paraplegin)
- TGFB1 (transforming growth factor beta 1)
- PAEP (progestagen associated endometrial protein)
- FN1 (fibronectin 1)
- SIRT1 (sirtuin 1)
- PDGFD (platelet derived growth factor D)
- STAT1 (signal transducer and activator of transcription 1)
- PDGFRB (platelet derived growth factor receptor beta)
- C5AR1 (complement C5a receptor 1)
- IL1B (interleukin 1 beta)
- CXCL10 (C-X-C motif chemokine ligand 10)
- IL6 (interleukin 6)
- ALB (albumin)
- DCN (decorin)
- PIK3CA (phosphatidylinositol-4,5-bisphosphate 3-kinase catalytic subunit alpha)
- PDGFB (platelet derived growth factor subunit B)
- FBN1 (fibrillin 1)
- ITGA8 (integrin subunit alpha 8)
- PIK3CD (phosphatidylinositol-4,5-bisphosphate 3-kinase catalytic subunit delta)
- RAPGEF1 (Rap guanine nucleotide exchange factor 1)
- GABPA (GA binding protein transcription factor subunit alpha)
- NFE2L2 (NFE2 like bZIP transcription factor 2)

Link: https://www.disgenet.org/browser/0/1/0/C0221238
